# GLI4 (GLI family zinc finger 4)

Organism: Homo sapiens
Source: ChEA3 tissue library, other lower GI
Content: genes co-expressed with the factor in samples of this tissue

Co-expressed genes (300):
MACROD1, SKIC2, FBXO6, ASPSCR1, KATNB1, HMG20B, ZFTRAF1, MRPS34, TMEM115, AUP1, RANBP3, HEXD, GTPBP3, DGCR6L, SPHK2, CYC1, WDR83, POLRMT, MAN1B1, SLC9A7P1, CST3, GUK1, RPUSD1, RPL31P15, DTX2,
SARS2, ABHD14B, ARF5, FAAP20, FKBP8, PGAP3, DPP7, ASCC2, QTGAL, FAM3A, PGLS, INTS11, ATG4B, SPSB3, TMEM219, FAM174C, GAS6, ADCK5, DDX54, TBC1D17, NAGLU, CISD3, SCAMP4, EDF1, SLC35A4,
ALKBH7, GAS2L1, CLASRP, NPRL3, ARMC6, XAB2, TNIP2, ID3, AP5Z1, RALY, SART1, HSPB1, RHOC, WASH3P, ZNF787, ARL6IP4, NCAPH2, ATP5F1D, FAM234A, BCAT2, NAPRT, APEX2, TELO2, CXXC1, U2AF1L4,
BCKDK, TAF6, SURF1, YJU2B, COX4I1, SHARPIN, NPEPL1, VKORC1, TADA3, CORO1B, KDM4B, NMRAL1, COQ4, EIF3CL, FASTK, SINHCAFP1, ARHGDIA, CIAO3, NPIPB7, IGFLR1, TIMM44, LONP1, PSMC5, GPER1, IER2,
RAB11B, SGTA, PHYHD1, NELFE, RBCK1, CDC37, IRF7, UBXN6, SERTAD1, PEX14, DDX56, TMEM129, ADAMTS13, AURKAIP1, DOHH, GAPDHP62, FASTKD4, MVB12A, WDR13, PPDPF, TCF25, MSRB2, E4F1, COX5B, ZNF212,
ID1, GPAA1, C19orf25, RBM42, CD320, GNB2, RPS28, ABHD12, AKR1A1, MED16, GSDMD, PRR29, ALG3, PEX6, SIGIRR, SELENOO, BTBD2, PRKCSH, MON1A, TRMT2A, CTA-963H5.5, FAM89B, TICAM1, NOSIP, MAP2K2,
EIF5A, SDR39U1, PIDD1, SOWAHD, RELA, DUS1L, COPE, SWSAP1, FRMD8, MIIP, MED25, DNLZ, MEA1, MRPL12, RBM10, ZGPAT, MPI, AQP7P4, EML2, RPS7P9, VPS28, CD2BP2, CCDC124, C1orf159, CHMP1A,
XXYAC-YRM2136_A.2, NAGK, EIF1, ABC7-42391500H16.4, TMEM14DP, SLC75A1, TOM1, NEIL1, RPS15, MAP2K7, MAP2K3, VARS1, TXN2, CTD-2192J16.22, DDX39A, MTCO2P12, ARL6IP1P3, CAPZB, LRSAM1, FBXL15, TRMT1, GALK1, PDAP1, GSTK1, UCKL1,
B3GAT3, IGHV5-78, RUSC1, ZNF446, RAB40C, GADD45B, PPP1R14B, DHRS12, SORBS3, INF2, COX6A1, MBD3, GMPPA, ENDOV, VPS9D1, ESS2, AGAP14P, MLF2, SURF2, FUZ, RPSAP33, TAL2, ELOB, ACTMAP, AL928654.7,
OTUB1, SLIRP, CD151, MYL5, AKT1S1, DNAAF8, NR2F6, TJAP1, THOC6, OAZ1, MRPS26, MZT2A, GARIN6, RPL29, ATAD3A, PYCARD, DRG2, RP11-190G13.4, PIGQ, SURF6, DPP3, SLC4A1APP1, NSMF, KPTN, ZC3H3,
CTD-2318O12.1, MRPL55, PTPA, COPS7B, NUDT8, FAAP100, CCDC22, TCHP, MRPL38, RAB5C, TSSC4, SSBP3, BLOC1S1, DNPH1, DDX49, DYNC2I2, CCHCR1, ABHD14A, YIPF2, IKBKG, TMEM120A, RPL34, NDUFB9, EEF1D, BBLN,
COPS6, PQBP1, PITPNM1, AK8, FAM193B, SLC35E4, RASSF7, FAM50A, SF3A2, CPNE1, WDR18, PI4KB, HSPD1P16, CTNNBL1, CEP164, MPST, AC079248.1, SPPL2B, MTG1, GPX4, NME2, CARS2, RPL18A, FZR1, NAA38
